Organism: Mus musculus
Source: Mouse Genome Informatics, Mammalian Phenotype annotations of single-gene genotypes

Genes whose perturbation gives this phenotype (2):
- Ace (angiotensin I converting enzyme): Ace<tm1Mcf>/Ace<tm1Mcf> PMID:8598926
- Bdkrb2 (bradykinin receptor, beta 2): Bdkrb2<tm1Jfh>/Bdkrb2<tm1Jfh> PMID:11015607

Phenotype: abnormal kidney medullary ray morphology
any structural anomaly in the center of a renal, cortical lobule, consisting of the ascending or descending limbs of the loop of Henle or of the collecting tubules; medullary rays are regions where parallel arrays of straight tubules travel perpendicular to the capsule and extend from the cortex to the medulla
Identifier: MP:0011347
Synonyms: abnomal kidney cortical medullary ray morphology; abnormal Ferrein's pyramid morphology; abnormal renal medullary ray morphology
Parent terms: is a abnormal kidney cortex morphology
